Organism: Homo sapiens
Source: Enrichr library Rummagene signatures
Set type: gene sets mined from supplementary tables of open-access papers
Resource: https://rummagene.com/

Labelled up (20):
- NPC1 (NPC intracellular cholesterol transporter 1)
- SIPA1 (signal-induced proliferation-associated 1)
- JUND (JunD proto-oncogene, AP-1 transcription factor subunit)
- SREBF1 (sterol regulatory element binding transcription factor 1)
- HEG1 (heart development protein with EGF like domains 1)
- GDF11 (growth differentiation factor 11)
- LAMB2 (laminin subunit beta 2)
- UNC119 (unc-119 lipid binding chaperone)
- DVL2 (dishevelled segment polarity protein 2)
- BAIAP3 (BAI1 associated protein 3)
- APCDD1 (APC down-regulated 1)
- ITGA11 (integrin subunit alpha 11)
- NTNG2 (netrin G2)
- THADA (THADA armadillo repeat containing)
- TRAF7 (TNF receptor associated factor 7)
- BIN1 (bridging integrator 1)
- AKT3 (AKT serine/threonine kinase 3)
- MBD3 (methyl-CpG binding domain protein 3)
- ACTN1 (actinin alpha 1)
- DHCR7 (7-dehydrocholesterol reductase)

Gene list: PMC9538974-JCB 202111137 TableS3.xlsx-AD16 EX527 Up Genes GO BP-Unnamed 104
Study: PMC9538974
